RNA repair
Homo sapiens, Human Protein Atlas

Genes (2):
- ALKBH1 (alkB homolog 1, histone H2A dioxygenase)
- RLIG1 (RNA 5'-phosphate and 3'-OH ligase 1)
